# regulation of neurogenesis (GO:0050767)

Organism: Danio rerio
Source: FishEnrichr library GO Biological Process GeneRIF Predicted zscore
Set type: genes predicted for the term from their co-expression with genes already linked to it

Genes (105):
- ccne1 (cyclin E1)
- cdt1 (chromatin licensing and DNA replication factor 1)
- her1 (hairy-related 1)
- dld (deltaD)
- sox11a (SRY-box transcription factor 11a)
- tdgf1 (teratocarcinoma-derived growth factor 1)
- ccnd1 (cyclin D1)
- pias4a (protein inhibitor of activated STAT, 4a)
- igf2bp1 (insulin like growth factor 2 mRNA binding protein 1)
- sae1 (SUMO1 activating enzyme subunit 1)
- gdf3 (growth differentiation factor 3)
- sfrp1a (secreted frizzled-related protein 1a)
- her7 (hairy and enhancer of split related-7)
- mapk14a (mitogen-activated protein kinase 14a)
- vox (ventral homeobox)
- sp5l (Sp5 transcription factor-like)
- chrnd (cholinergic receptor nicotinic delta subunit)
- her8a (hairy-related 8a)
- ryk (receptor like tyrosine kinase)
- plrg1 (pleiotropic regulator 1)
- esco2 (establishment of sister chromatid cohesion N-acetyltransferase 2)
- mych (myelocytomatosis oncogene homolog)
- arf5 (ADP-ribosylation factor 5)
- nanog (nanog homeobox)
- bmp7a (bone morphogenetic protein 7a)
- grnb (granulin b)
- snu13b (SNU13 homolog, small nuclear ribonucleoprotein b (U4/U6.U5))
- nucleolin (nucleolin multifunctional protein)
- nop10 (NOP10 ribonucleoprotein homolog (yeast))
- snw1 (SNW domain containing 1)
- lbr (lamin B receptor)
- stm (starmaker)
- apela (apelin receptor early endogenous ligand)
- etv5b (ETS variant transcription factor 5b)
- prps1a (phosphoribosyl pyrophosphate synthetase 1A)
- nkx6-1 (NK6 homeobox 1)
- slc43a1a (solute carrier family 43 member 1a)
- ddx39ab (DExD-box helicase 39Ab)
- dkc1 (dyskerin pseudouridine synthase 1)
- pou5f3 (POU domain, class 5, transcription factor 3)
- ddx27 (DEAD-box helicase 27)
- prim1 (DNA primase subunit 1)
- tnnt2c (troponin T2c, cardiac)
- hdac1 (histone deacetylase 1)
- gar1 (GAR1 ribonucleoprotein)
- hes3 (hes family bHLH transcription factor 3)
- ctcf (CCCTC-binding factor (zinc finger protein))
- nusap1 (nucleolar and spindle associated protein 1)
- ttk (ttk protein kinase)
- ssrp1a (structure specific recognition protein 1a)
- cenpw (centromere protein W)
- hes6 (hes family bHLH transcription factor 6)
- qtman (queuosine-tRNA mannosyltransferase)
- eif4ebp3l (eukaryotic translation initiation factor 4E binding protein 3, like)
- rac1a (Rac family small GTPase 1a)
- dhfr (dihydrofolate reductase)
- hcfc1a (host cell factor C1a)
- ruvbl1 (RuvB-like AAA ATPase 1)
- leo1 (LEO1 component of Paf1/RNA polymerase II complex)
- cdc25b (cell division cycle 25B)
- sox11b (SRY-box transcription factor 11b)
- rap1aa (RAP1A, member of RAS oncogene family a)
- ncaph (non-SMC condensin I complex, subunit H)
- tp53 (tumor protein p53)
- smo (smoothened, frizzled class receptor)
- carm1 (coactivator associated arginine methyltransferase 1)
- vangl2 (VANGL planar cell polarity protein 2)
- pbx4 (pre-B-cell leukemia transcription factor 4)
- foxi1 (forkhead box i1)
- selenoh (selenoprotein H)
- slc16a1b (solute carrier family 16 member 1b)
- nipblb (NIPBL cohesin loading factor b)
- dvl2 (dishevelled segment polarity protein 2)
- cdkn1ca (cyclin dependent kinase inhibitor 1Ca)
- dbx1b (developing brain homeobox 1b)
- bmp2b (bone morphogenetic protein 2b)
- vgll4l (vestigial like 4 like)
- tbx16 (T-box transcription factor 16)
- etv4 (ETS variant transcription factor 4)
- neurog1 (neurogenin 1)
- pip5k1aa (phosphatidylinositol-4-phosphate 5-kinase, type I, alpha, a)
- foxh1 (forkhead box H1)
- id1 (inhibitor of DNA binding 1, HLH protein)
- snai1a (snail family zinc finger 1a)
- chd7 (chromodomain helicase DNA binding protein 7)
- gpc4 (glypican 4)
- cxcr4a (C-X-C motif chemokine receptor 4a)
- gemin2 (gem nuclear organelle associated protein 2)
- smarca4a (SWI/SNF related BAF chromatin remodeling complex subunit ATPase 4a)
- elavl1a (ELAV like RNA binding protein 1a)
- foxd3 (forkhead box D3)
- actl6a (actin like 6A)
- brd2a (bromodomain containing 2a)
- dla (deltaA)
- akap12b (A-kinase anchoring protein 12b)
- sox19a (SRY-box transcription factor 19a)
- alcamb (activated leukocyte cell adhesion molecule b)
- vrtn (vertebrae development associated)
- dpy30 (dpy-30 histone methyltransferase complex regulatory subunit)
- cdk9 (cyclin dependent kinase 9)
- ezh2 (enhancer of zeste 2 polycomb repressive complex 2 subunit)
- olig4 (oligodendrocyte transcription factor 4)
- dhx16 (DEAH-box helicase 16)
- asb11 (ankyrin repeat and SOCS box containing 11)
- pcna (proliferating cell nuclear antigen)
